intermediate stratum of Mam
Mus musculus (genes given as human orthologs), Harmonizome dataset Allen Brain Atlas Adult Mouse Brain Tissue Gene Expression Profiles

Set type: tissue
Association: gene-tissue associations by differential expression of gene across tissues
Measurement: gene expression by in situ hybridization

High expression (1644):
TMEM95, EXOSC7, FCER2, FGG, NKPD1, SIRT5, ARHGAP17, CENPF, TMEM97, DPH7, ANXA4, TMEM273, AKT1, MAP3K13, ZNF346, CCL19, CCDC32, STAB1, WFDC1, TMEM45B, UCHL1, TMEM196, PALLD, MTHFR, TRAPPC5,
TBC1D8B, DPEP1, ASCL2, GLS, BCAN, ZBP1, BLOC1S4, RETN, ATL3, ZG16, TIFAB, METTL18, PIK3R4, CD86, GPR142, DCDC2, BUB3, USP19, MAT1A, SERPINB12, LMNA, EXOSC3, RNF38, OSBPL2, CAPS2,
MYPN, GOLGA5, SNRPD2, TMEM79, BCKDK, FGL2, TMEM14C, SLC7A6OS, ETAA1, STMND1, RIPPLY3, TAP2, COL4A1, DNAAF5, TTC14, CLIC1, MIOX, GPX6, SULT1C3, MAPK9, TXNRD2, CSNK1E, IK, C3orf52, UHRF1,
SLC38A7, CBFA2T2, RPL37, CLCC1, TM4SF4, CHTF18, SLC35H1, HADH, CANT1, DDAH2, VKORC1, TNS3, CACNG1, AKAP10, INTS8, C11orf86, MACROH2A2, PPP1R14D, MEOX1, FASTKD4, ACOX1, PLET1, CCNH, TIPIN, SERPINB8,
CCL2, ALDH16A1, DES, ANXA13, IFT70A, IPO4, ZNF518B, ZNF410, ABCA13, RASSF7, ADM, BIRC5, GHRHR, WDR46, OR2T1, PARP9, CXCR1, CLDN8, RNASE9, TMEM184B, CSHL1, CFB, ELOVL3, SIRT3, RTN4IP1,
ALG5, FRMD5, SERPING1, TBCE, TRMT6, PFKM, CCDC127, FGFR1, ATPAF2, ELL, COL20A1, REC8, EDDM3B, PLEK2, C1S, YTHDF2, PACC1, SPTSSB, CEP41, TBC1D10B, SERPINA10, CERS3, POLE3, COL5A2, RPP21,
DUOXA1, TMEM165, THAP2, NDOR1, NOXA1, DCPH1, EFCAB14, TM9SF4, CDC42EP5, BAIAP2L1, MAML3, FMO1, MAP7D3, CHRDL1, STK4, ENPP1, PPP4R1, UBASH3A, EIF3I, DUSP13B, PLEKHF2, TMEM9B, NXPH4, CCN4, OR1D2,
E2F3, MBL2, SLC7A5, GIN1, TMCO4, MOSPD1, IZUMO1, SAV1, NME5, GET4, CRISPLD1, UPK1B, IMPA2, NRSN1, EFHD1, TRIM56, HLA-DQA1, HHAT, SELL, CPN1, FABP3, GPR174, MPZL2, PTS, SPACA7,
STARD10, NAB2, CYP39A1, LZTFL1, MYOCD, RNF40, SLX9, ATP6V1G2, NUFIP1, NKAIN4, TMEM209, ZNF263, MYL12B, SCARF2, MCCC1, REX1BD, MYLK, CETN3, ABCC9, SERPINA12, TIMP1, GLB1L2, USHBP1, GGCX, MYH7,
NXPE2, HYAL4, FLT1, HES7, RTP2, KRT14, EGF, SLC5A11, APOBEC3B, DTNBP1, CD300C, ACSL5, CMKLR2, TP53RK, CENPQ, CXCR2, ARMCX2, FASTKD5, TTLL12, POLD2, CXCL10, MNS1, MGARP, MKRN1, CCNB2,
OTOR, DDX47, FHL5, PLSCR3, FXYD5, SPON2, EXOSC2, SPRY1, AP4B1, AADAT, TIGD3, TRAPPC2, EPHX3, GRHPR, UBE2A, CP, PDIA5, BMX, MTMR9, GFPT2, DHRS11, TMEM140, GAST, CSRNP1, P2RX2,
PDE6A, AGFG2, ZFP42, LEFTY1, RNF139, CFAP418, AAR2, FBP2, ITLN1, ERCC5, AARSD1, ST6GALNAC4, LRTM1, ABCD4, MPPED2, ZNF565, AIF1L, ZNF644, TCF25, TREX1, SLC44A4, SUV39H2, STK3, FCF1, LDB2,
SYTL4, CTSK, SECTM1, FBXO32, SCYL1, LMBR1L, THTPA, SNAP47, TMEM144, CALR3, SLC25A11, PPOX, KIF18A, SCNN1G, CMTM8, SPAG1, DEPTOR, COL1A1, GRM6, PARVG, EDF1, MPPE1, PPIH, CLCA1, ZSWIM3,
COX7A2, BTG4, GBP7, COL9A1, IL20RB, RFC4, NFYC, LAMB2, SAP18, CATSPER3, CMC2, RAD51D, SLC6A12, ZBTB37, PPCDC, FAM178B, HSD17B2, PATL1, TRIB3, LOX, PLAC1, AXL, SRBD1, IL1R2, CHPT1,
MYOC, P2RX7, P3H1, ALG9, HDGF, IRX1, CYP26A1, MASP2, SLC22A12, MYOZ1, TRIM31, ZC3HC1, SLA2, CCDC77, COX16, TXNIP, ARMCX3, CHST7, GPR34, NANS, PABPC4, S100A6, DPYSL5, NALF1, CARTPT,
LIAS, PFDN2, FBXO8, PPP4C, SCNM1, SNCAIP, ZPR1, GJB5, PELI2, HNRNPLL, GNB1L, CD5L, WDR55, HNMT, GRM7, FZD2, CRIP1, PIK3C2B, TMEM106C, CA3, PILRA, CHGA, FHIT, ERCC8, SWSAP1,
FCGRT, TP53I11, VASH1, CSK, PGLYRP1, DNASE1L3, C1GALT1, HPN, IL1RN, GEMIN4, PELO, FBLN1, PSMG2, ZHX1, MFAP2, CRIPTO, C2orf68, PLCB3, IGBP1, GPX7, DND1, SLC15A2, MBD3L1, PSMB3, APOF,
ALDH9A1, VPS33A, SASS6, AADAC, TOR1A, CBR1, MRPL32, SNX11, MAFK, PLA2G2C, TEX11, FAM161B, GLRX2, COMMD3-BMI1, GJB2, SKIDA1, SLC33A2, MOGAT1, CACNB2, VSNL1, CAPN9, TRAM2, RABAC1, ZFAND2B, STMN4,
GFI1B, DNA2, SLC35A1, VTN, KDM4B, TFPI, NUDT16, SDF4, HYAL1, CDK20, C1D, COL4A5, MYBPC2, BTN1A1, FGB, PRELP, GNAS, RBM11, WNT3A, IL24, GALM, C11orf24, STYXL1, AIMP2, SLC67A1,
D2HGDH, CD180, CD7, HDAC5, GLIS2, ZFYVE19, F3, EMP3, ARMC12, GNMT, OPN1LW, CST5, NATD1, RNF115, NOS3, ANGPTL7, PLA1A, BICRA, RNF170, SMC5, MIA2, DAPK2, MZT2A, KERA, JUN,
C1QTNF2, SLC34A3, SLC4A1, RYR2, RPS6KB2, MCRIP2, GPR22, LOC102723899, GIGYF1, FAM76B, OASL, CDC25A, VWA1, CHRM5, NPDC1, SLC25A24, RNPEPL1, ARR3, PSMG3, HOXD10, GABARAP, NLRP2, WASHC1, FBP1, C2,
CIDEB, KRT7, RGS7, CYP3A5, PHKB, CCL17, MATK, BCL2L10, IGF2, TNNI3, PTDSS2, ARID3B, DCAF10, PGM2, MATN1, ZNF623, PDIK1L, ZNF354A, RPS6KA6, EBP, GJB6, UTRN, CLDN10, SRP72, ADH7,
WDR73, UPF1, ABL1, IL18BP, HYKK, FAM53A, AATF, NLRX1, TSC22D1, SLC5A12, B3GALT4, RNF185, EXOC6, TNS2, ATP6V0A4, TNFRSF11B, EPB41L5, SUOX, NFATC2IP, TSPAN8, MMP11, CDC16, ABHD14B, PRSS41, DNAAF6,
SERPINA1, MRM2, CRYZ, TARS1, IL4, NIPSNAP3A, PPP1R1A, XXYLT1, F10, IL13RA1, AIRE, MMP9, CD248, MPP4, FBLIM1, BNIP3, LRRC42, SLC5A9, KCNMB3, CPE, LENEP, ANKMY2, KCTD21, ARL6, NAA15,
EFTUD2, CDC73, ATP6V1E1, SMTN, TSLIG2, EDEM1, CUL7, VPS16, TMUB1, PTPRCAP, ALDH1L2, RGS1, TSLIG1, DEGS2, EMILIN2, FGFBP1, ZDHHC4, OR52D1, USP24, GLE1, ARPC1B, MYL9, C1orf50, GNAO1, HSPB7,
TEX44, FXYD1, ADAT1, PLGRKT, EVI2B, GUCY2C, SLC28A2, IL13RA2, USP21, PELI1, FEZ1, JADE1, RIPK1, G3BP1, TMEM185B, COQ4, PIPOX, CST11, SAMSN1, GMPS, PRDM9, PAK1, NUTF2, ZC3H12D, ARRDC2,
CD74, MYOM3, KLK3, CD79A, SMIM3, LRRC10, ORC5, MOGAT2, NUPR1, REEP3, RMND5A, ALDH2, TCL1A, ALG14, DNASE2, BTC, MCTP1, TAPBPL, GPR55, ZDHHC13, EPHB3, ENKD1, BTN2A2, KCNE4, JAML,
KIF12, SPTBN4, TMPRSS6, IGSF1, FTCD, CTXN2, CRTAP, PITX2, NUP155, CREBZF, ABHD5, LAT2, BMP15, LAD1, ATP6V1C1, ASF1B, TAS2R16, ARCN1, CNOT4, RECQL5, PNLIP, C18orf54, CFAP58, SLC25A35, CREM,
WEE2, ZNF567, ARF6, YAE1, BGN, HECA, HSD17B10, CCDC28B, DPH6, CENPO, SERPIND1, AFM, ZC3H8, RWDD2B, ESRP1, DNAJC24, RASSF1, PACRGL, DMWD, MEF2B, ANKRD10, PSKH1, PDK4, AAAS, RPL6,
MATCAP1, CELA2A, DHPS, MUSTN1, AOX1, TMA16, NLRC4, VWF, CAV1, IL17RC, MYO5B, MYOT, TMEM161B, STAT5A, NOB1, NUDT1, NCS1, FGFBP3, LRRC8D, DGKB, PROM2, APOA4, ALPK1, RPL17, RNASE2,
FARS2, IL2RB, BSG, RAB39A, DDX3Y, IGFBP7, PARD6G, OSGIN1, LMAN1L, IL33R, ABCB11, APOC2, CCDC169-SOHLH2, ASB15, MAFG, GPC6, TMEM201, LAP3, NHLH1, RWDD4, SOCS4, RFX7, TGFB1I1, SMC1B, APOC4,
MRPS12, TXNDC11, HDC, TNK1, SLC26A2, DUS4L, PLEKHF1, AQP3, CCL4, RFC3, GNB2, RNF145, UBL5, CPLANE1, AP5B1, FREM1, APBB1, SRD5A1, ADGRL2, NSMCE1, KATNA1, OXGR1, BID, SNX9, CDCA7,
CXCL13, CBX2, ATP5IF1, SVBP, CYB561D2, C1orf35, HIPK3, HPX, ALKBH8, RYR3, BEND5, TRAF5, PEAR1, ZNF2, LYSMD3, SERPINA11, SHISA9, HTR3B, SYNPO2L, CCN2, XBP1, IL6R, MACROD1, ACOT8, ESD,
DEF8, TAF9, KMT5C, ELOF1, SDSL, NUDCD2, C2orf80, SLC16A10, CNGA2, SLITRK6, NDUFB4, WIPF1, PTCHD1, GATA2, ME2, NUP54, EMG1, CELA1, DRAM2, RPS6KL1, NXNL1, IRGC, MATN4, LCTL, TOR1B,
ITGB5, EMC3, POU2F2, GTF2E2, ADI1, IFITM3, DPM3, MLF1, NT5DC1, SHROOM1, BPI, SERP1, LAIR1, PDC, FASLG, GPR156, TMEM219, SLC33A1, RIN2, GTF2A2, COP1, NFIL3, LMBRD1, RSU1, BATF3,
TMEM234, MND1, VRK2, P2RY1, DCTD, MEPCE, PHEX, MAPK12, PLEKHO2, PLD2, TERF1, ERCC6L, THUMPD1, FGF14, MMP12, FIBP, TSEN34, TRIML1, MKLN1, TNXB, TSLP, CLDN5, COL11A1, IKZF1, NOP16,
PAH, SPMAP2L, RAB29, KRT25, TRIM27, PLA2G4A, MRPS35, VDR, MRC1, TMT1B, FOXS1, LRRC45, SLC35F6, WNT6, MOB3B, TNFRSF19, TMEM117, CTSS, SPTB, DNAAF2, ACO2, PABPC4L, GTF2I, SMC2, HCK,
CPSF4L, MED27, KANSL1, PWP1, MYH4, CCL22, SRGAP1, USP16, TSPAN17, LMO4, CDK15, OSR1, CAVIN2, EBI3, ARRDC1, EXOC3, MAN2A1, LRRC40, GRM2, UFSP1, LYRM9, SEPTIN5, TMEM204, SLC17A2, CCNE2,
SLC6A13, PHKA2, PCBD2, TGS1, TRIR, ACKR5, DMTF1, SEC61B, SDC4, P2RY10, RBM47, CKAP2L, NELFE, IGF2BP3, CST8, MORN3, WNT8A, ENG, ZSCAN20, YJU2, SNX6, SPACA3, PCP4, NAA80, WIF1,
LCN2, MYL6B, APPBP2, KRTCAP3, POFUT3, ANGPT2, GPX8, NUP43, NPR2, CMPK1, GLMP, NGDN, BRCA1, ACRV1, NUF2, HTT, RNF180, SMPD2, NLRP5, RAB30, ECHDC1, CFAP68, H2AZ1, EML6, CALCRL,
FIS1, LYZ, UNG, CDKL4, CD320, DERA, NAGA, UGT2B28, EPYC, PNMT, TMEM176A, PDGFRB, EMCN, RIOK1, DPF2, GRAP2, RPAP2, RASGRP3, ZFP36, CD96, TYW5, ARHGEF1, VMA22, SLC6A14, ACTL7B,
CLN3, ALDH18A1, EIF2B3, PSME3IP1, RHEBL1, ALPG, PCDHB16, RBM4B, PRKAA2, BRI3BP, RLBP1, SDS, ZNRF1, EVA1A, C19orf47, POU2AF1, CRTAC1, TSPOAP1, GBA1, PKD1L1, AURKA, CREB3L3, DNAJC19, SLC25A32, MEP1A,
CSN2, SPTA1, NRIP2, MKNK2, CINP, SMOC1, PSMD10, CNGA4, LCA5L, IDNK, PLEK, HGD, LTC4S, PKIG, RNPS1, FPGT, BARHL2, ARL14, LDOC1, PAFAH2, LMTK3, OR2V2, ACCS, PRR5, BAZ2B,
SLC35A4, BAIAP2L2, TMPRSS11D, HADHB, CCNB1, FGF19, H2BC10, GNPAT, DDI2, ANAPC13, RNF144B, FKBP9, RABL3, ERBB2, COMMD8, ZNG1A, EIF4EBP1, BRD8, SSBP1, MAD2L1, RAP1GAP, ENPP5, C1QB, FCER1G, KRT17,
DOCK7, ESRRG, SOD3, B3GNT8, TOMM20, EPHB1, PNPLA2, P3H4, PANX3, RNASE1, MSI1, DDX25, SFT2D2, RAPSN, TCIM, KAT8, SUCNR1, C3, LIPT1, RPS27L, ATP5PD, FOLR2, CDKN2B, AMOTL2, ANKRD29,
THBD, CDH23, KDF1, UBASH3B, TOP3B, UTP4, ELF3, PTRH2, PTPN13, ZC3HAV1, WBP4, FREM2, AVPR2, CYP1B1, TTC3, FRG1, CTNS, TNFSF8, G6PC1, TLX2, TTC36, UXT, BUB1, HLX, CDK2,
SLC5A2, UEVLD, CWC15, TCTA, HELB, MAGEB16, ANKS4B, NPFF, CXCL16, GNG5, ZSCAN30, FGFR3, LMF1, CD300LB, IRF1, MS4A8, VPREB3, SLC51A, NAA60, PIWIL4, ITIH5, VPS9D1, TNFRSF21, PHLDA1, MFSD6L,
NPY, ADH4, REG3G, CDC20, NRM, FBXO2, FANK1, ART4, BIRC3, MTHFD2L, ANPEP, NUBP2, ABHD16A, IRAK1, KDM8, OXLD1, CYP4F8, ODF2L, RUBCNL, ATP8B2, TERB1, IRX2, CIAO3, NRP2, SACM1L,
INTS7, AARS1, NMRK1, TNIP3, TMT1A, UGT1A3, HOOK3, SMAGP, STAT1, SLIT2, ADCY4, PADI1, GPER1, NRG4, EPHA8, MPO, CLNK, ARMC7, TIPARP, RBPMS2, OCSTAMP, ACTR5, METTL22, NOP9, CIZ1,
SFSWAP, PPP1R16A, POLR1G, ABCG2, ADAMTSL5, MELTF, GHR, SLMAP, CNIH3, RASSF6, PLAUR, RPS25, CD274, SPINK1, MAGEB1, COL6A2, LRIT2, PRG2, UQCRC1, COL18A1, DERL2, CSGALNACT2, TLR2, FBXL5, EPHX1,
HSD3B1, SYT13, BCL2L11, ACOXL, OLFML1, CRABP2, LYPD3, RPL12, WWP2, CRIP3, GLP1R, PGLYRP2, ZNF664, BDKRB2, SSRP1, CNN1, SLC2A4, TMPRSS7, RPRM, KIAA1191, EFNB1, CSPP1, NECAP2, KCNK13, ALDH3A1,
TRIM54, RRAS2, LDB1, RHBDD1, CSDC2, RBMX2, MIB1, CD300E, RHPN1, AFF3, TNRC6A, CLEC12A, ZNF598, L3HYPDH, UBE2O, LRIT1, TSR3, NUDC, ADAMTS12, RORC, KEAP1, CDKAL1, COG2, CRTC3, USE1,
ERI1, CHIA, THOC3, MCM6, MDK, KCNH8, SHISA2, RBM38, TNFSF18, NIPAL2, VIL1, TMEM168, PPAT, LIME1, HMGCS2, GGN, VPS18, NINJ2, PABPC1, MMAA, NDUFAF1, ADAM28, PDE9A, LTB4R, TEX261,
BSPRY, NUP210, EZH1, BBOX1, NAPRT, GRHL2, LPXN, LINGO4, KIAA1328, SOX13, NTMT1, RPL7, TESK1, TMLHE, EFR3B, KTI12, HSD17B14, UBL7, RHBDF2, MCM2, MLC1, CDC14A, LILRB3, SLC13A3, LOXL3,
GLO1, SEC31B, RGS18, GRINA, CCS, KATNBL1, CCL28, DUSP12, PDE4B, ARHGEF17, JUND, CYP7B1, CARD19, POLR2K, EARS2, ACYP1, IL21, PRSS23, EMC6, SH2D1A, HLCS, C2orf42, HIGD1C, SARDH, PLA2G12A,
SCARA5, ECH1, AVPI1, PPM1D, FGF8, AP5S1, SEMA4G, C6orf15, USB1, ARHGAP45, ATP1A2, GALNT13, RBP1, NEK5, SLC15A3, NDUFA5, ARID3A, LIG1, TG, UBE2D1, COG4, SBNO2, TRPT1, PTGS2, TLCD3B,
OR4D6, ACADS, LAMC1, KNG1, AGMO, MED31, FRRS1, ARG1, CHRNB1, MAPKAP1, IFNK, CYP4F22, CD44, TAS2R13, BLTP3B, ADAMTSL4, RNF168, GALNT5, FOXL1, ADHFE1, CARHSP1, PLEKHM1, ASB6, LETMD1, ARMH4,
ZSCAN22, ARMC8, TSLIG3A, QRICH2, OR7A17, LDHC, APBA1, LARP1, USH1C, NIF3L1, BNIP3L, PSENEN, GDPD3, GGT1, TDRD3, FIBIN, LAMA4, NCK2, TMEM38B, ERMAP, DNAJB12, HEPHL1, F2, ORMDL3, STK11IP,
CD3E, SFRP2, TWF2, SIGLECL1, PDSS1, SHQ1, EPHB4, CTSF, PHOSPHO2, ATP1A4, RBBP8, HSD17B13, PP2D1, PRSS50, ATG7, PROC, SERINC3, MRPS34, ANGPTL3, CLDN7, DCN, EPM2AIP1, KCNJ8, RASSF9, LOC102723903,
NRROS, NCOA2, CREB3, PAICS, CASTOR2, PCBD1, LLGL2, ACTR10, TMEM145, SGIP1, MTBP, SLC2A8, ZNF658, MMP28, PAOX, OR5J2, ADORA3, ACTN4, SLC45A2, SLCO1A2, C1orf54, TRMU, EMC9, SSBP4, HOXA4,
ITPK1, RCBTB2, PPM1M, RASSF2, MED7, MAPRE3, DRAM1, TRIM28, HNF4A, YIPF7, DMRTB1, ADAT2, AMD1, ELOC, GYS1, TAF1D, PCDHGA12, NSUN3, RAB27A, ADORA1, SLAMF7, CYCS, RBP3, LRP11, VIM,
EIF4A3, LEP, ADAM15, CDC25C, STAT3, PRKAG2, MTHFD2, PEPD, ADAMTS2, BNIP2, INSL5, ITGAE, TEX55, STAT6, PECR, FOXB1, UQCC2, CPA1, MAPK1IP1L, SLC35D4, GRB7, SCG2, P2RX1, ZNF426, ATF3,
RPS6, AREG, LANCL1, PPM1N, APOA5, ARHGAP6, GSTA3, POSTN, WDR31, AGBL2, RNF152, BIK, CD226, ERP44, CRHR1, TOP2A, TMEM171, ACRBP, IL38, HAUS4, CCNYL1, PELI3, DCAF17, ETV6, ARL2BP,
ADPGK, NMT2, DNAJB13, MYEF2, P2RY12, SHMT1, ASNSD1, CHAD, CCL24, MYO1G, GMDS, PLCL2, MTMR10, CORO1C, PROKR2, NDUFV3, DLX1, MARCHF1, PIEZO2, TFB1M, SSH3, FLYWCH2, HCAR2, ITGA11, PISD,
FERMT1, EFCAB7, CFLAR, FBRS, SMIM5, FAM181B, INTS3, CDH3, PCSK1N, NAE1, DDX39A, KIF22, RNF135, MAGEA11, ERG, GK2, OAZ1, C9orf152, MCOLN2, ANAPC4, ATP13A5, ZC2HC1C, TMEM100, BTK, NOX4,
CHD2, TLCD4, MYCBPAP, SCGB3A1, CYP2E1, ARHGEF2, UCP2, RPL19, SETD4, GYS2, INHBC, PCDHB14, PDLIM2, ADAM30, PHACTR4, MTIF2, PTGDS, ETFB, SENP7
